microRNA set: Regulation of commissural axon pathfinding by SLIT and ROBO
Species: Homo sapiens
Database: miEAA, miRPathDB Reactome mature

microRNAs (2):
- hsa-miR-330-3p
- hsa-miR-423-3p
